Organism: Homo sapiens
Source: Harmonizome dataset HMDB Metabolites of Enzymes
Set type: metabolite
Association: protein-metabolite associations by manual literature curation
Measurement: association by literature curation

Genes (59):
- SMPD2 (sphingomyelin phosphodiesterase 2)
- CERS1 (ceramide synthase 1)
- ACER2 (alkaline ceramidase 2)
- PIGY (phosphatidylinositol glycan anchor biosynthesis class Y)
- KLRB1 (killer cell lectin like receptor B1)
- PIGK (phosphatidylinositol glycan anchor biosynthesis class K)
- PLEKHA8P1 (pleckstrin homology domain containing A8 pseudogene 1)
- CD1C (CD1c molecule)
- GLTP (glycolipid transfer protein)
- GBA2 (glucosylceramidase beta 2)
- CD1A (CD1a molecule)
- PIGO (phosphatidylinositol glycan anchor biosynthesis class O)
- PIGG (phosphatidylinositol glycan anchor biosynthesis class G (EMM blood group))
- GLTPD2 (glycolipid transfer protein domain containing 2)
- ASAH1 (N-acylsphingosine amidohydrolase 1)
- GBA1 (glucosylceramidase beta 1)
- GPAA1 (glycosylphosphatidylinositol anchor attachment 1)
- PIGC (phosphatidylinositol glycan anchor biosynthesis class C)
- PIGB (phosphatidylinositol glycan anchor biosynthesis class B)
- GLA (galactosidase alpha)
- B3GALT5 (beta-1,3-galactosyltransferase 5)
- PIGQ (phosphatidylinositol glycan anchor biosynthesis class Q)
- SMPD4 (sphingomyelin phosphodiesterase 4)
- PIGA (phosphatidylinositol glycan anchor biosynthesis class A)
- CERT1 (ceramide transporter 1)
- PIGH (phosphatidylinositol glycan anchor biosynthesis class H)
- PIGF (phosphatidylinositol glycan anchor biosynthesis class F)
- ABCA7 (ATP binding cassette subfamily A member 7)
- PIGN (phosphatidylinositol glycan anchor biosynthesis class N)
- CPTP (ceramide-1-phosphate transfer protein)
- ACER1 (alkaline ceramidase 1)
- GALC (galactosylceramidase)
- UGCG (UDP-glucose ceramide glucosyltransferase)
- PIGM (phosphatidylinositol glycan anchor biosynthesis class M)
- CD1E (CD1e molecule)
- GM2A (ganglioside GM2 activator)
- PIGU (phosphatidylinositol glycan anchor biosynthesis class U)
- PIGT (phosphatidylinositol glycan anchor biosynthesis class T)
- PIGL (phosphatidylinositol glycan anchor biosynthesis class L)
- LBP (lipopolysaccharide binding protein)
- PIGZ (phosphatidylinositol glycan anchor biosynthesis class Z (Gwada blood group))
- PLEKHA8 (pleckstrin homology domain containing A8)
- CD1D (CD1d molecule)
- ASAH2B (N-acylsphingosine amidohydrolase 2B)
- PIGV (phosphatidylinositol glycan anchor biosynthesis class V)
- CERS5 (ceramide synthase 5)
- PIGX (phosphatidylinositol glycan anchor biosynthesis class X)
- GAL3ST1 (galactose-3-O-sulfotransferase 1)
- PIGW (phosphatidylinositol glycan anchor biosynthesis class W)
- NPC2 (NPC intracellular cholesterol transporter 2)
- CD1B (CD1b molecule)
- PIGS (phosphatidylinositol glycan anchor biosynthesis class S)
- PIGP (phosphatidylinositol glycan anchor biosynthesis class P)
- ASAH2 (N-acylsphingosine amidohydrolase 2)
- SMPD3 (sphingomyelin phosphodiesterase 3)
- B3GNT5 (UDP-GlcNAc:betaGal beta-1,3-N-acetylglucosaminyltransferase 5)
- SMPD1 (sphingomyelin phosphodiesterase 1)
- GBGT1 (globoside alpha-1,3-N-acetylgalactosaminyltransferase 1 (FORS blood group))
- ENPP7 (ectonucleotide pyrophosphatase/phosphodiesterase 7)

Gene list: Galabiosylceramide (d18:1/16:0)
Link: http://www.hmdb.ca/metabolites/HMDB04833
